Organism: Homo sapiens
Source: Enrichr library Azimuth 2023
Set type: marker genes of a cell type
Resource: https://azimuth.hubmapconsortium.org/

Genes (9):
BPIFB1, C3, CP, MSMB, MUC5B, PIGR, SCGB1A1, TFF3, TSPAN8

Set: Lung V2 (HLCA)-ann Finest level-Goblet (Subsegmental)
